PD180036
Homo sapiens, Probes & Drugs

Targets (4):
- CA1 (carbonic anhydrase 1): biochemical pActivity 4.97
- FAAH (fatty acid amide hydrolase): biochemical pActivity 7.85
- MGLL (monoglyceride lipase): biochemical pActivity 4.51
- NCE103: biochemical pActivity 4.37
